Gene list: Charcot-Marie-Tooth disease
Species: Homo sapiens
Database: Harmonizome dataset ClinVar Gene-Phenotype Associations
Link: http://purl.bioontology.org/ontology/SNOMEDCT/50548001
Set type: phenotype
Association: gene-phenotype associations by crowd-sourced curation
Measurement: genetic association by literature curation

Genes (7):
- GJB1 (gap junction protein beta 1)
- HSPB1 (heat shock protein family B (small) member 1)
- SETX (senataxin)
- REEP1 (receptor accessory protein 1)
- DYNC1H1 (dynein cytoplasmic 1 heavy chain 1)
- DNM2 (dynamin 2)
- KIF1B (kinesin family member 1B)
